Set: PMC3496878 F1
Species: Homo sapiens
Database: Enrichr library PFOCR Pathways 2023
Study: PMC3496878
Set type: genes read from a pathway figure of a published paper
Resource: https://pfocr.wikipathways.org/

Genes (20):
GRB2, CRK, MET, APC, MTOR, MKKS, BID, FOS, BAD, NF1, FAS, EGFR, JUN, SRC, FAP, MOS, IGF1, STAT3, CDC42, PTEN
